Phenotype: apoptotic DNA degradation defective
Species: Caenorhabditis elegans
Database: WormBase phenotype annotations
Description: Dying animals cells exhibit defects in the fragmentation of chromosomal DNA into oligonucleosomal-length fragments compared to control animals. This process can be monitored by the quantity and quality of TUNEL (TdT-mediated dUTP nick end labeling)-positive nuclei.
Identifier: WBPhenotype:0002201
Parent terms: is a apoptosis variant

Genes whose perturbation gives this phenotype (2):
- cps-6 (Endonuclease G, mitochondrial): (allele) WBPaper00005978
- nuc-1 (Deoxyribonuclease-2): (allele) WBPaper00005978
